GO term: otolith formation
Species: Xenopus tropicalis
Database: Gene Ontology annotations
Description: The process that gives rise to an otolith. This process pertains to the initial formation of a structure from unspecified parts.
Identifier: GO:0032475
Parent terms: is a anatomical structure formation involved in morphogenesis; part of otolith morphogenesis
Aspect: biological process
Evidence codes: IBA biological aspect of ancestor

Genes annotated directly (2):
- otop1 (otopetrin 1): involved in, IBA
- otop1.2 (otopetrin-1 gene 2): involved in, IBA
